Gene set: MYOPATHY, MYOFIBRILLAR, DESMIN-RELATED
Species: Homo sapiens
Database: Enrichr library DisGeNET
Set type: genes associated with a disease
Resource: https://www.disgenet.org

Genes (12):
MYOT, CRYAB, SELENON, AOC2, HSPB1, LDB3, GFAP, HSPB3, HSPB2, MTM1, AOC3, DES
